Gene list: BEN
Species: Homo sapiens
Database: Harmonizome dataset CCLE Cell Line Gene Expression Profiles
Description: Human lung carcinoma; established from the supraclavicular tumor cells-containing lymph node of a 71-year-old man with poorly differentiated carcinoma of the lung. (BRENDA Tissue and Enzyme Source Ontology, BTO_0000253)
Set type: cell line
Association: gene-cell line associations by differential expression of gene across cell lines
Measurement: gene expression by microarray

High expression (625):
OR51E2, TPTE, IFT140, LAMC3, ADI1, TM7SF3, SLC6A6, ITPR2, SLC5A11, INTS13, MRPS35, KLHL42, DRC1, DIP2C-AS1, C2CD4A, CYP4F2, CAPN8, DPP10, TRIM68, SLC38A3, RHBDL1, NPIPB15, FGFR1OP2, MGAT4A, KIAA0232,
ABCB6, CELF3, MED21, KIF3B, CD99L2, MIB2, KRTAP4-4, KCNK3, CDK5RAP1, RNF128, PGD, UGDH, BAIAP3, STK38L, COPB2, LRRC27, MAP3K2, PPFIBP1, PLS1, PRSS1, DISP2, GSTA1, ADRM1, GP2, SI,
SGSM1, TAAR1, TMED6, KCNE4, CCDC91, OSGIN1, CALCA, PLSCR2, CIROZ, GIPR, TM4SF5, GBA3, GSE1, TMEM61, GABRB3, MCF2L, DNAJA2, SPPL2B, CNOT11, NTHL1, RAB3B, CDH7, MARVELD3, ASCL1, SELENOS,
PIK3CB, VIL1, GSR, ANO9, NSF, ANAPC13, ANKS4B, ADGRF2P, NPTN, TTC32, CDK5RAP2, PROC, PGM5, MIR9-1HG, TBX10, CIB4, DACH2, TXK, SYT13, NSG2, FFAR2, CNNM3, ITPRID1, YIPF6, TM2D3,
GOLT1A, KLK11, SRXN1, UNKL, LINC00685, BEST4, ACVR1, MRTFB, CACNG3, ATP2A3, ETFRF1, CEP126, PDXDC1, DLL4, PNPLA7, TINAG, IL1RAPL2, C1orf210, KCNH7, CNKSR3, NAXE, HACD3, AMBP, MAFG, C2orf15,
FOXA2, APOBEC1, SPNS1, PLA2G4C, DNAJC12, RANBP2, LOC440981, BAZ2B, LOC100506797, EAF1, RABEP2, CENPBD1P, SLCO3A1, BTBD3, B3GALT2, HMGB3, VWA5A, RAPGEF4, KCNF1, F5, KCNJ3, ABHD2, NAAA, ARHGEF10L, ASIC2,
DRC7, SLC29A4, KCNH6, PRSS3P2, KRAS, GALNT13, WDR24, ACAP3, SCN3A, ZDHHC9, ATG4A, SLC4A11, TMEM92, SERPINA10, DCTN5, UGT1A6, SLC67A1, UGGT1, LOC400794, COG7, ADGRG1, PTPRN2, KLK12, RDH12, KCNG3,
ANGPTL3, GPBAR1, SOAT1, CUEDC1, STK32C, TBC1D17, TEX2, PTPRN, SHTN1, MEGF9, ZNF746, IQSEC1, VGF, SLC38A10, RIIAD1, RIMBP2, TMEM80, UVSSA, FZD5, RICTOR, MARCHF11, KATNIP, LGALS3BP, SCG3, ENAM,
CIDEC, SCNN1B, IAPP, THPO, TFCP2L1, GALNT9, LARGE2, GUSBP1, LOC100506098, JAGN1, ZNF710, MMP26, SLC38A11, GTF3C1, RPH3AL, CABYR, OR51E1, NMRAL2P, RPRML, LFNG, UBR3, S100Z, LOC401176, CPLX2, CIB2,
CPE, NR0B2, KCNJ11, CDHR3, ZNF75A, GPD2, INSM1, RFX6, BHMT, BPHL, KLK1, LINC00261, NECAB2, FMO5, NAA20, SCAMP5, IFRD1, CACNA1H, GAS2, SLC10A2, RNF103, BPIFA2, AACS, MAPRE3, BHMT2,
CRIPAK, PCSK6, BACE1, NARF, IGSF22, UBXN4, PLCB1, LINC02880, ETNK1, SELENOI, LINC00470, CLSTN3, CDH1, DNASE1, HTATSF1P2, SPATA2L, AKR7A3, CYBA, SETD5, AMER3, MSMO1, C4BPA, TMEM41B, SLC12A7, NT5C3A,
SLC19A2, LRRC8B, LOC145837, CRHR2, SLC25A44, KCNK9, VPS54, COBL, POU6F2, KIAA0087, KLK3, FAM81B, STX1A, PIGN, SCARB2, OSBPL2, SEZ6L2, ZFC3H1, AKAP14, OTULINL, RUNDC3A, RIMKLA, TBC1D8, TSPAN7, DTX2P1-UPK3BP1-PMS2P11,
CACNA1D, ERCC4, LOC100506827, CDK5R2, ZBED1, CHGA, CALY, LMTK2, MFSD6, MUC13, BCAT1, TMEM87B, ZNF622, YIPF4, RAB11A, ZC3HAV1L, VCF1, IGSF10, PAM, TNFRSF25, NR0B1, ASXL2, LOC100506922, MON1B, CGNL1,
CALCB, GRAMD2A, APOH, PLSCR4, CBFA2T2, CHGB, ETFB, TRDN, RNF186, CFAP126, ZSWIM3, CANT1, PRKAB2, VPS13C, SIRT2, OCRL, SIX2, DMPK, RBM11, HPD, PSMD10, LINS1, MADD, GC, MEP1B,
NKAIN2, ALOX12P2, ERO1B, SMCO4, RET, RBM41, TREML3P, TGFB3, CPLX1, HGD, AKR1B10, GPR3, CRYM, IL10RB, CALCR, KRT40, ERLN, SLCO1B1, GCC2, DRP2, KLK4, ANO5, RFPL3, PRKAR1A, FAAH,
VWA5B2, CBLN2, GOLM1, AKR1C4, SLC30A7, GABRA2, VPS35, PLA2G10, SNAP25, LCLAT1, POU2AF3, VMA22, RGS12, PCBP3, DNAI7, THAP4, CPB1, FUT1, TNRC6A, FAM110C, TMCO1, ELAPOR1, TARDBP, CCSER2, SLC39A5,
TMED4, ST8SIA3, TALDO1, UNC50, GCA, PBXIP1, BIRC6, C5, SPAST, ABCA3, EZHIP, ZC3H7A, NUDT14, PLPPR1, ST18, CMTM4, GSPT1, DCDC1, FLJ39080, ARFGEF3, NKX2-2, PROX1, FAM167A-AS1, ALDH9A1, LOC100422737,
GORASP2, ATP8B1, VHL, FAM3B, DGKQ, DOCK6, ADAM17, KHK, NMNAT2, ACTL10, LHX8, KHDRBS2, SYT4, DDC, CLNK, SCRN3, CEP20, XG, CDH12, GPRC5C, ASB7, FECH, NEURL1, RAB3GAP1, PHAF1,
MYO7A, SPOPL, SCG2, SLC7A14, MPZ, CCNJL, COX5B, NPDC1, KRABD2, LOC100128288, CMAS, MIAT, RGL3, UGT8, CHRD, SNX29, DLL1, ANO3, ANXA13, ATXN7L3B, EPOR, ARX, SERPINA1, SUCO, TMED2,
HCN1, SEC62, ABCC3, SLCO2B1, KLB, CCDC126, HDIP1, PRSS53, DFFB, IHH, MCM3AP, FICD, ZNF77, SAP25, CNTN1, ABCB1, GGT7, TMEM38B, MCF2L-AS1, SCN8A, SLCO1A2, LGSN, TXNRD1, SCGN, TGM3,
TSG101, ROM1, FAAH2, LOC729970, CYP4F11, SMYD3, MAB21L4, SRRM4, RNASE4, CLN3, RBFOX1, RAB3IP, ZNF396, ONECUT2, C2CD5, SCN2A, HEPACAM2, FBXW7, SEC11C, RNF40, POU4F2, HSPA13, NRXN1, GNA14, ADCY1,
KCNH2, PMFBP1, SH2B1, CAPN9, SSPN, RUSF1, HCN3, LOC100507194, FOXA3, TAMALIN, PANX2, ICA1, HS3ST2, TAS2R16, CD99, SRCIN1, SLC44A3, JAG2, ACVR2A, KIF5C, TMEM181, EMC10, CMBL, RAB40C, MAGEA10,
FSIP2, VAV2, GAA, RIC8B, KIF25-AS1, C17orf58, BFAR, PREB, SLC67A1-AS, KCNJ6, TEC, MOV10L1, TIGD7, CGA, KLHL25, CMIP, MALAT1, CRHBP, SRD5A1, FAM174B, LINC00589, KIF12, DRC4, LAMA1, TRIM67,
LRP5, SLC2A13, GLRA3, TM4SF4, CAMK2D, NPNT, TMEM127, FOXJ1, ANG, RGS16, TSPAN13, DENND4A, MGST3, CD163L1, ATP6V0A1, LOC692247, PAH, TMEM198, GABRG2, FADS2, RAB26, LOC647323, STIM2, MEN1, KIAA0513,
ZNF474, KLK15, SRC, KIF16B, ZNF516, FRY, RGS17, KIAA2013, IL17C, HIP1R, CCR8, MARCHF6, MLXIP, PPFIA2, TEKT2, FLVCR1, SPX, B3GNT2, FGA, ABCA5, KMT2C, ZSWIM5, NIPSNAP2, GALK2, CDC34

Low expression (433):
BOD1 NPM1 CLDN14 UBA52 LINC00311 NFE2 LOC100288152 BCAS2 DDX20 PSMG2 CLK4 GJD4 POLR1E ERI1 MIMS1 SLF2 TYMS ISY1 CHSY1 TMSB10 APTX MRPL3 DCLRE1B NGLY1 USP4
ORC3 PHOX2A CEP192 RTRAF LDLRAP1 DGLUCY MMRN2 EXOSC3 STMN1 SLC26A3 EIF2S1 BNIP1 NACA ZNF497 USP19 NIN MAT2B C3orf38 CLTA RAD18 DNMT3L PARP2 RHOA SLF1 RPS19
THOC1 WAPL SMNDC1 SNX18 KIR2DL1 AP2M1 MRPS16 CEP43 STGC3 ATR ITPRIPL1 QARS SLC9A3 PABPC4 FANCG PSMA6 NACA4P ATP5PB RPL14 N4BP1 NOC3L QRICH1 KPNA4 POC1A CKAP2
ELP6 PACSIN3 MRPL43 OTOS SHQ1 GTPBP8 RAP1A RPL36 ZNF684 GRHPR FKBPL RPL35A FOXS1 HELLS ZBTB25 CDH15 WARS2 COL18A1-AS1 SOD2 SMYD2 MCMBP RPL37A SRI WDR53 RNF17
RPL23 STXBP3 VIRMA SPACA9 TYW3 NVL ERICH1 TLX2 CCNQ RPL22L1 SPDL1 AP4M1 RPL30 SLC25A36 TNFAIP8 DIS3 FBXL3 ABCA11P SLC41A1 ING2 MIOS THG1L DYNC1LI1 AMMECR1 SNHG6
RRS1 MYH3 USH2A RSU1 IMPDH2 RNF145 TNXB FAM149B1 GNL2 TTC1 DYNLRB2 PLA2G2F NACA2 SKA3 ZFP69 STOML2 JMJD7 NDC80 RRAGC ETF1 HPS6 MT4 MTMR10 ASCC1 CEBPG
USP1 MTCL1 CCNE1 RIC1 CMSS1 FERRY3 PSMC3IP PTPRC STMN4 ZNF763 PPIH GNAI3 SLC25A28 DNAJC8 COPS5 ZFAND2B TEKTL1 SARNP ARMC1 UBAP2 WDR77 EXOSC1 CLMB MCM4 BABAM1
GTF2I ENDOD1 HAND2-AS1 RPL3 DONSON MRPL22 MMS19 DDX49 USE1 RBM12B-AS1 ACAA1 MRPL37 IGFLR1 DMAC2L ATG14 SPMAP1 RBM28 RFXANK VSX1 PGLS DNAJB12 KRT83 RLF ZFPM2 XIRP2
DYNLL2 TOE1 FBXW11 XPNPEP1 CSNK2B LRRFIP2 AFG2B MTERF3 CCNG1 ZNHIT3 UBTD2 KIF20B GLO1 TWNK ZNF830 ESS2 TGS1 CSDE1 RNF126P1 NCK1 NTRK1 THOC5 RFC2 CRYGC RASSF1
EIF3D MYH13 EGFLAM-AS2 EIF3I PPWD1 CDC23 MTHFD1 YME1L1 RBM46 DCST2 CST11 WNT1 UBE2V2 IPO5 PSMD6 UBLCP1 CDCA2 MYH7 SNHG32 NLE1 TESK1 ZNF581 PGBD3 NUP54 BTF3
NBN KCNJ8 HNRNPAB GAPDH RMP64 WDR86 CDAN1 ASB3 EBNA1BP2 ANKS6 CDKL1 POLH UBAP1 TRAV17 DENND10P1 LOC285768 METTL1 JMJD4 NEK4 FCMR TPM4 DKFZP434J0226 DRG1 SPECC1L DUSP15
PRKAG1 STYXL1 LOC100506489 DCAF10 GPR87 DNLZ COPS8 GARIN3 ZNF30 MCM5 RAB9A APEX1 UBA3 EIF3G FAM107B COTL1 ADPRS KRT17 C5orf47 RAD51 LMLN CLEC2D FAM78A PSMB10 ZNF529
TYROBP ACTR1A PRSS35 C1orf162 DRC8 MECR MCPH1 ZDHHC3 NUDT15 CREB3 RHNO1 DLST CNEP1R1 MC3R PUM3 RAD54B CTPS1 ZNF561 VTI1B OTUD1 SOX1 CCDC12 OSBPL11 KDM4D DTL
ABCB10 CASP7 MUC5B DNAJB8-AS1 PEX26 SLC25A37 ANXA1 OLIG1 TG SERPINA7 MELK SPECC1 RBM22 TRIML2 SEPTIN6 CDK4 RPS16 STIL SRR TACC1 HAUS6 GALNT16 IDE SNX12 POC1B
GINS3 ACAD9 POLQ USP14 FBXO25 STK24 TUBB SUMO3 TCTN3 UTP6 CCDC38 UTP25 MYL6 TCF24 RPP30 TLR8 CLCA2 PTDSS1 CPXCR1 PIAS2 ZFYVE26 RPA1 STAG1 ZC3H14 NAA10
UBE2D2 PLP2 CZIB NRG2 CENPQ MRPL47 OGFOD1 HEPACAM ANGEL2 GPATCH2 EIF2AK4 CERS1 WBP2NL HLA-DQB1 PSMD2 YTHDC2 ETHE1 ZNF677 SNRK TOMM5 DIAPH3 C1orf50 CDCA4 NCBP3 STK10
ZYG11B LINC00347 DNM1L IFIT5 LRRC40 ADSS2 RRP9 PREX2 TAF1B TUBA1B TARBP2 PRR22 CDKN1B ZBTB2 CERT1 SHCBP1 UBE2D1 BRD7 CRP SLX9 ADHFE1 BEND2 ITIH1 SUGT1 MAP3K8
MTBP SNORA68 LRRTM1 MFAP1 SLC25A40 CHAMP1 ARMC6 INTS7
